# Serous carcinoma_Fallopian tube_GSE10971

Organism: Homo sapiens
Source: Harmonizome dataset GEO Signatures of Differentially Expressed Genes for Diseases
Set type: disease perturbation
Association: gene-disease associations by differential expression of gene following disease perturbation
Measurement: gene expression by microarray

Increased expression (300):
RBMY3AP, ZNF41, IGHG1, RNF187, PDCD1LG2, RBL1, CENPA, GLMP, SLC6A19, NR2F6, KIF23, TROAP, TICRR, LOXL2, CASP2, ADAR, SOFU1, GABBR2, GTPBP3, MTBP, CIT, RNF5, CCL26, SLC4A1, MYCN,
ANKS6, LOC339975, IQGAP3, NFYA, PLK1, MRPL34, BRIP1, SUMO2, ARF6, EDDM3A, LRATD2, YWHAG, COMMD7, TSPEAR, ELK1, TAF6L, TRPC7, MDC1, ANAPC11, RBBP9, TMEM37, ETV1, ZNF653, TAS1R1, LINC00486,
SMAD6, EAF2, TECR, FLG2, ZNF77, BAG6, DLL3, NMD3, HSPA14, ZBTB5, PKD1L1, OR10H2, ISY1, SEC22B, SLC33A2, CYRIB, RNF7, TMSB10, CBX2, DGCR5, GOT2P1, UNC5B, NDE1, SMG7-AS1, SMC4,
SBSN, FLAD1, FOXJ3, ASAP1, ILRUN, GGACT, PRUNE1, JPH3, KIAA1549L, AP1M1, KRT6B, ARRB2, CHERP, RAB7A, ECE2, GAS2L3, TBX20, SCAMP5, H2AZ2, DBR1, KHK, CIP2A, SLC22A12, ONECUT2, SHOX2,
KLHL20, EMP2, APOBEC3A, CCDC150, PPP1R14B, ING4, COPE, CCNF, KRTAP10-12, ARHGEF2, NACC1, XPNPEP2, HIVEP3, LOC441178, C1QL1, ARFGEF2, LAGE3, ELOA2, SEMA7A, MRPL9, DNASE2, SLC38A1, SLC7A4, TRIM17, THEM6,
CCNB2, STK38L, DNAJB8-AS1, LINC02873, DIAPH3, LRRC37A5P, EHMT2, DDC, TEAD2, RPH3A, OPRPN, SALL4, SLIT1, SLC9A5, APEX2, APBA1, C19orf48P, SLC52A2, ZNF71, TRBV7-3, E2F3, DBN1, BCL6B, PTGER3, MT-CO1,
DNAJC21, GYPB, ZNF354C, RHOD, FCRL3, TRIM40, MGC39545, ILF2, NDUFB7, PSMD4, MRPL19, PRSS3P2, ODF4, LINC00615, SNX20, CCNY, PAFAH1B2, SLC44A2, CECR2, RASGRP4, KLK13, ATAD2, ZNF138, HOMER3, SEZ6L,
PYCR1, WDR97, ARPC5, FBXO22, GLP1R, SMG5, GPR25, SRCAP, CDCA3, PLXNA1, SLC29A2, SYNCRIP, RAB11FIP4, CFL1, ZNF93, DCTN2, NEUROD6, LOC729658, C18orf54, ABHD16A, DHRS2, VSTM1, CALN1, DKK2, PADI4,
PHTF2, CAPZA2, RNF148, MMP8, TRIB3, ELMO2, EPHB2, CHRNA3, TRIM65, PIK3C2B, SRPK2, PITX2, ZNF358, GKN1, STMP1, LOC100506388, CDCA8, CDK2AP1, CLP1, H4C13, NCR1, DR1, KLHL23, GH1, RARG,
SSR1, CHRNE, PITPNM3, RAD21L1, E2F2, DGAT2, MYO1B, CDKN2A, MAPT-AS1, GINS2, KAAG1, CERCAM, OTOF, PBK, ARSB, SAYSD1, SPRR2C, CKLF, ABCF1, GABRG1, KIF26B, CMTM3, TRPM3, TM4SF5, XYLB,
OR8G2P, AP1S1, NKX2-5, ITGA2B, FKBPL, LOC100506858, OAS3, REEP4, GBA1, CNR1, GUCA1A, GALNT13, AGMAT, PRR11, EDA, SLC12A3, NDUFB5, TRAJ17, CLVS2, GABRA1, PIK3R4, LHFPL3-AS1, LINC00668, SLC6A5, KCTD5,
PRDX2, TCF21, GATAD2A, LRRC20, FRAS1, PHF20L1, SLC6A7, IER3IP1, ASAP2, NDUFAF6, ENSA, KNL1, SFTPB, CPA6, ZNF775, BCORL1, YBX1, NSD1, ARRDC1, TCEANC2, LASP1, MOSPD3, ZNF7, UBTF, PHF6

Decreased expression (300):
DRC3, ATP9B, DNAH1, DNAI1, UNK, WDR38, RPS25, SPAG6, CIMAP1B, TPT1, DRC2, C16orf46, ZNF207, MAGI1, SLC22A5, DUSP18, HIPK1, FHAD1, CCDC170, HNF1B, B3GNT8, INTS10, STOML3, PCM1, MBP,
RPS11, FAM81B, BBS1, MAPRE3, CCDC40, DYNLT5, DNAH9, ALDOB, ZNF473CR, AKNAD1, ODAD2, MAPK4, TMEM231, PSG1, CFAP276, LOC285692, EFHB, DNAI3, DNAI2, EGFR, CCDC60, DLEC1, LRRC23, ARHGEF4, KRT73,
RGS12, TRMT9B, CNTN4, TEKT1, CCDC85A, CFAP210, STK33, RPL41, LOC100653005, DNAAF1, IRGC, IFT57, CFAP52, TAPT1, HTR3C, BBOF1, CIRBP, DYNLRB2, BAHCC1, SSBP2, TTI2, CFAP251, EFCAB6, LIMCH1, KIF9,
TBC1D1, COL20A1, MCPH1, LRP11, GTPBP1, CRISP3, CDS1, ADAMTS20, SOX5, SNTN, LOC401312, ANK3, TEKT2, CFAP100, ARAP2, PLCZ1, RIBC1, EEF1A1, ASB1, SPATA6L, TUB, GLIS3, MSH3, TNKS, DNAI4,
MIR9-1HG, RPS6KA2, CRIM1, APH1B, DUSP11, MAML3, LOC253573, NACC2, EIF3L, VAMP2, RPL38, CLDN17, KCNK10, DNAH10, PCCA, ENKUR, CCDC17, CACNG6, OR2L1P, SLC26A3, REG3A, APOB, SLC46A1, AMPD3, CYB5A,
MED16, NUDC, PITPNC1, TDRD3, TTLL10, DENND6B, ALG13, PPP2CA, PIERCE1, MARK3, AQP2, CASTOR3P, LOC400958, CRYBA2, HOATZ, THRA, ESR2, FMR1NB, ARHGAP33, TTC29, SLC22A13, ARMC3, HOXC12, KSR1, URB1,
DLL4, TOGARAM2, POLR3H, LOC729307, LOC100130741, TCF12, SPAG17, DNAH11, PPIL6, USP26, ROPN1L, MLLT1, CYP4V2, NODAL, CHST5, IQCF1, TERF2IP, LRRC46, TTLL9, RBM14, RFX3, TTC12, HEMGN, HOXB-AS3, XKR6,
SCAMP4, SLC22A11, SPRYD3, SEC14L4, DALRD3, HOXB6, DMD, RPL24, C2orf81, DTX3, C6, LOC100996263, FLJ32790, HIF1A, OFD1, VXN, PHF2, CES4A, OR7E2P, DOCK5, GALNS, RAB5A, ODAD4, MUC19, TNPO1,
IFT56, LOC340090, AHI1, C22orf15, LOC729173, GATAD2B, COL28A1, SERPINB12, PPP1CB, SNAI3, TMC4, GSTA3, PLK5, SDCCAG8, TRIM16L, AKT2, IQCH, DYNC2H1, PDE5A, BDH2, SHANK2, LOC100132005, ZSWIM6, LDHAL6A, LOC151484,
LILRA5, RPL13, AKNA, RFFL, TTC21A, OR6W1P, GEMIN8, KLHDC7A, LCAT, NBEA, TMEM232, CC2D2A, RBM19, IQUB, FAM85A, TCTN2, SORBS2, EFHC1, TUBA4B, ANAPC4, PCDHGA11, BPIFB2, SERPINB13, DOT1L, SGSM1,
LOC100996671, TPH2, GOLGB1, PRR5, CFAP263, LRRC71, TPPP3, RFX2, LAMA2, DNAJC18, IPCEF1, RPL9, LRRC27, ANKMY1, DNAH2, CAPS, MTHFSD, PNISR, CDC14B, IFT140, NLGN4Y, DDX5, LOC91548, ZDHHC7, LOC646736,
PHC1, DNAH12, CCDC174, MYCBPAP, LOC440792, CORO2B, ECPAS, HYDIN2, DLGAP2, UBXN10, AMELX, GPD2, AK8, CFAP70, ENOSF1, ZNF214, ANKRD37, PIGL, CDHR3, ULK2, CFAP91, FAM216B, PLEKHA5, DNAH7, KCTD8

Study: GSE10971
Link: http://www.ncbi.nlm.nih.gov/geo/query/acc.cgi?acc=GSE10971
